Organism: Xenopus tropicalis
Source: Gene Ontology annotations
Aspect: molecular function
Evidence codes: IBA biological aspect of ancestor; IEA electronic annotation

Genes annotated directly (1):
- mc5r: enables, IEA; IBA

Genes annotated directly: enables, IEA (4):
mc2r, mc3r, mc1r, mc4r

Further genes annotated to more specific terms (1):
oprm1

GO term: melanocortin receptor activity
Combining with melanocortin to initiate a change in cell activity.
Identifier: GO:0004977
Parent terms: is a G protein-coupled peptide receptor activity
Child terms with annotated genes: corticotropin receptor activity (1); beta-endorphin receptor activity (1); melanocyte-stimulating hormone receptor activity (3)
